brain
Drosophila melanogaster, Alliance of Genome Resources curated wild-type expression

Anterodorsal portion of the central nervous system. The neuromeres considered to be part of the brain vary by stage. In the larva, the cerebral (supraesophageal) neuromeres, which form a bilateral pair of lobes, constitute the brain (Urbach and Technau, 2003; Li et al., 2014; Crews, 2019). During metamorphosis, the gnathal ganglion separates from the prothoracic neuromere and fuses with the supraesophageal ganglion, to become the ventral part of the adult brain (Ito et al., 2014; Hartenstein et al., 2018; Kendroud et al., 2018).

Identifier: FBbt:00005095
Parent terms: is a multi-tissue structure; part of central nervous system
Child terms with annotated genes: embryonic brain (1322); serotonergic IP neuron (4); larval brain (734); adult brain (1177); supraesophageal ganglion (2209); epithelial glial cell (10); pars intercerebralis (135); precursor of adult central brain neuropil glia (2); central brain (813); brain commissure (15); pupal brain (31); pars lateralis (4)
Further genes annotated only to more specific terms: 2418

Genes expressed here (49):
- sNPF (short neuropeptide F precursor): (embryonic stage 17, RNA in situ) PMID:15385546
- Nckx30C (Nckx30C): (adult stage, northern) PMID:10545508
- gl (glass): (third instar larval stage, immunohistochemistry) PMID:8187644; (P-stage, immunohistochemistry) PMID:8187644
- C1GalTA (Core 1 Galactosyltransferase A): (larval stage, RT-PCR) PMID:18824562
- pdm3 (pou domain motif 3): (pupal stage P5, immunohistochemistry) PMID:22190420; (prepupal stage P4(i), immunohistochemistry) PMID:22190420; 7 more
- Gyc88E (Guanylyl cyclase at 88E): (third instar larval stage, RNA in situ) PMID:15159437
- TfAP-2 (Transcription factor AP-2): (embryonic stage 17(i), RNA in situ) PMID:9867351; (embryonic stage 14, RNA in situ) PMID:9867351; 7 more
- Gbeta13F (G protein beta subunit 13F): (pupal stage, RNA in situ) PMID:1910788
- Fak (Focal adhesion kinase): (third instar larval stage, RNA in situ) PMID:17360775
- Gyc89Db (Guanylyl cyclase at 89Db): (third instar larval stage, RNA in situ) PMID:15159437
- mir-8 (mir-8 stem loop): (third instar larval stage, northern) PMID:20005803; (third instar larval stage, in situ reporter) PMID:20005803
- Dll (Distal-less): (larval stage, in situ reporter) PMID:26472170; (embryonic stage 14, immunohistochemistry) PMID:26472170; 8 more
- Debcl (Death executioner Bcl-2): (third instar larval stage, RNA in situ) PMID:10684252
- lncRNA:CR46003 (long non-coding RNA:CR46003): (embryonic stage 15, RNA in situ) PMID:30393032
- fru (fruitless): (pupal stage, immunohistochemistry) PMID:21471381; (pupal stage, in situ reporter) PMID:21471381
- Rx (Retinal Homeobox): (adult stage, immunohistochemistry) PMID:12871701
- pros (prospero): (adult stage, in situ reporter) PMID:9592110
- 5-HT2A (5-hydroxytryptamine (serotonin) receptor 2A): (pharate adult stage P12, in situ reporter) PMID:17443822; (pharate adult stage P12(ii), in situ reporter) PMID:17443822; 29 more
- rnh1 (ribonuclease H1): (larval stage, in situ reporter) PMID:11523794
- pain (painless): (adult stage, in situ reporter) PMID:23247253; (adult stage, RNA in situ) PMID:23247253
- Eh (Eclosion hormone): (prepupal stage P4(ii), in situ reporter) PMID:12091303; (prepupal stage P1, in situ reporter) PMID:12091303; 34 more
- mir-ban (bantam): (larval stage, northern) PMID:12679032
- Calr (Calreticulin): (adult stage, RNA in situ) PMID:14508319; (pharate adult stage P15, RNA in situ) PMID:14508319
- Start1 (Start1): (third instar larval stage, RT-PCR) PMID:14745013; (third instar larval stage, northern) PMID:14745013
- bwa (brain washing): (adult stage, RT-PCR) PMID:20112046
- Tab2 (TAK1-associated binding protein 2): (larval stage, in situ reporter) PMID:20702697
- ap (apterous): (embryonic stage, in situ reporter) PMID:7600992
- CCAP (Crustacean cardioactive peptide): (larval stage, in situ reporter) PMID:12736209; (third instar larval stage, immunohistochemistry) PMID:15242619
- tor (torso): (wandering third instar larval stage, RNA in situ) PMID:19965758
- Ddx56 (DEAD-box helicase 56): (pharate adult stage, RT-PCR) PMID:9520435
- Ddc (Dopa decarboxylase): (adult stage, in situ reporter) PMID:11823645; (adult stage, in situ reporter) PMID:12670421
- ort (ora transientless): (adult stage, RNA in situ) PMID:12196539
- Fmr1 (Fragile X messenger ribonucleoprotein 1): (pupal stage, protein expression) PMID:12086643
- ced-6 (ced-6): (prepupal stage P3, immunohistochemistry) PMID:16772168; (prepupal stage P4(ii), RNA in situ) PMID:16772168; 2 more
- Myb (Myb oncogene-like): (third instar larval stage, RNA in situ) PMID:8943042
- 5-HT7 (5-hydroxytryptamine (serotonin) receptor 7): (third instar larval stage, in situ reporter) PMID:21818550; (adult stage, in situ reporter) PMID:21818550
- sbr (small bristles): (larval stage, immunohistochemistry) PMID:27389771
- mst (misato): (pharate adult stage, RT-PCR) PMID:9520435
- cnn (centrosomin): (embryonic stage 14, RNA in situ) PMID:8582295; (embryonic stage 14, immunohistochemistry) PMID:8582295
- Ilp2 (Insulin-like peptide 2): (third instar larval stage, in situ reporter) PMID:12004130; (third instar larval stage, in situ reporter)
- slmo (slowmo): (pharate adult stage P11(i), in situ reporter) PMID:14673704; (adult stage, in situ reporter) PMID:14673704; 29 more
- Oamb (Octopamine receptor in mushroom bodies): (adult stage, in situ reporter) PMID:14623240
- Nplp1 (Neuropeptide-like precursor 1): (adult stage, immunohistochemistry) PMID:16856134
- 5-HT1B (5-hydroxytryptamine (serotonin) receptor 1B): (third instar larval stage, in situ reporter) PMID:21818550; (adult stage, in situ reporter) PMID:21818550
- hb (hunchback): (pupal stage, immunohistochemistry) PMID:21471381
- ato (atonal): (pharate adult stage P11, in situ reporter) PMID:17032066; (pharate adult stage, in situ reporter) PMID:17032066; 29 more
- drpr (draper): (prepupal stage P4(ii), RNA in situ) PMID:16772168; (prepupal stage P3, RNA in situ) PMID:16772168; 2 more
- psidin (phagocyte signaling impaired): (pharate adult stage P8, RNA in situ) PMID:23152593; (pupal stage P6, RNA in situ) PMID:23152593; 1 more
- repo (reversed polarity): (pupal stage, immunohistochemistry) PMID:15056612
